# Retinal Dystrophy, Juvenile Cataracts, and Short Stature Syndrome

Organism: Homo sapiens
Source: Rat Genome Database disease ontology annotations
Evidence codes: IAGP association of genotype and phenotype

Genes annotated directly (1):
- RDH11 (retinol dehydrogenase 11): IAGP from OMIM

Identifier: DOID:9000849
Synonyms: RDH11-RELATED CONDITION; RETINITIS PIGMENTOSA-JUVENILE CATARACT-SHORT STATURE-INTELLECTUAL DISABILITY SYNDROME
Parent terms: is a syndrome; is a cataract; is a fundus dystrophy; is a Growth Disorders
